PMC4826512 F4
Homo sapiens, Enrichr library PFOCR Pathways 2023

Study: PMC4826512
Set type: genes read from a pathway figure of a published paper
Resource: https://pfocr.wikipathways.org/

Genes (10):
FARP2 CDCA2 RND1 FES CRK CXCR4 RHOD FYN PXN SDC2
